Organism: Homo sapiens
Source: DSigDB
Evidence: text mining of abstracts

Genes named with it (13):
- BBS9 (Bardet-Biedl syndrome 9): PMID 21321445, 20922967, 22814299, 24176325, 24558837, 21167985
- CYREN (cell cycle regulator of NHEJ): PMID 24006827, 22434530, 22698391, 24345378, 24302183, 24505758
- EVA1C (eva-1 homolog C): PMID 22142314, 22717961, 23859304, 22103965, 22088813
- GINS1 (GINS complex subunit 1): PMID 23816424, 21972257, 20303926, 22151915, 23181152, 20158608
- IL6 (interleukin 6): PMID 23618571, 23719924, 22941579, 23259574, 20507366
- INHA (inhibin subunit alpha): PMID 21078387, 23614034, 21166831, 21045289, 23027736, 24312171
- KSR1 (kinase suppressor of ras 1): PMID 22212129, 20305019, 21054225, 21746948, 24248750
- MPO (myeloperoxidase): PMID 24530161, 21504845, 20434837, 22197412, 24383450
- PRG4 (proteoglycan 4): PMID 21436124, 21565810, 23959146, 21574574, 24012475, 24383450
- SLC52A2 (solute carrier family 52 member 2): PMID 20427099, 23899473, 22659317, 19910387, 22466357
- SLC7A1 (solute carrier family 7 member 1): PMID 22212174, 24530161, 21216531, 22707219, 22707219, 24638362
- TRAPPC9 (trafficking protein particle complex subunit 9): PMID 20541577, 20599246, 24726773, 21381051, 20728197
- TYRP1 (tyrosinase related protein 1): PMID 22015335, 20951481, 22402269, 20429549, 22116734

Compound: triclosan
